Gene set: DNA-templated transcription, initiation (GO:0006352)
Species: Drosophila melanogaster
Database: FlyEnrichr library GO Biological Process 2018
Set type: genes annotated to a Gene Ontology biological process

Genes (57):
- aly (always early)
- Arc42 (Activator-recruited cofactor subunit 42)
- can (cannonball)
- caz (cabeza)
- CG7099 (uncharacterized protein)
- CycH (Cyclin H)
- ear (ENL/AF9-related)
- Gas41 (Gas41)
- hay (haywire)
- Mat1 (Menage a trois 1)
- MED1 (Mediator complex subunit 1)
- MED14 (Mediator complex subunit 14)
- MED16 (Mediator complex subunit 16)
- MED17 (Mediator complex subunit 17)
- MED24 (Mediator complex subunit 24)
- MED30 (Mediator complex subunit 30)
- MED31 (Mediator complex subunit 31)
- MED4 (Mediator complex subunit 4)
- mia (meiosis I arrest)
- mrn (marionette)
- nht (no hitter)
- Polr2D (RNA polymerase II subunit D)
- Polr2G (RNA polymerase II subunit G)
- Polr2I (RNA polymerase II subunit I)
- Polr3I (RNA polymerase III subunit I)
- skd (skuld)
- Spt3 (Spt3)
- Ssl1 (Suppressor of stem-loop mutation)
- Taf1 (TBP-associated factor 1)
- Taf10 (TBP-associated factor 10)
- Taf10b (TBP-associated factor 10b)
- Taf11 (TBP-associated factor 11)
- Taf12 (TBP-associated factor 12)
- Taf12L (TBP-associated factor 30kD subunit alpha-2)
- Taf13 (TBP-associated factor 13)
- Taf2 (TBP-associated factor 2)
- Taf4 (TBP-associated factor 4)
- Taf5 (TBP-associated factor 5)
- Taf6 (TBP-associated factor 6)
- Taf7 (TBP-associated factor 7)
- Taf8 (TBP-associated factor 8)
- Taf9 (TBP-associated factor 9)
- Tbp (TATA binding protein)
- Tfb1 (Transcription factor B1)
- Tfb4 (Transcription factor B4)
- TfIIA-L (Transcription factor IIA L)
- TfIIA-S (Transcription-factor-IIA-S)
- TfIIA-S-2 (TfIIA-S-2)
- TfIIB (Transcription factor IIB)
- TfIIEalpha (Transcription factor IIEalpha)
- TfIIEbeta (Transcription factor IIEbeta)
- TfIIFalpha (Transcription factor IIFalpha)
- TfIIFbeta (Transcription factor TFIIFbeta)
- Tif-IA (Tif-IA)
- Trf (TBP-related factor)
- Trf2 (TATA box binding protein-related factor 2)
- Xpd (Xeroderma pigmentosum D)
